Gene set: kcnj16
Organism: Homo sapiens
Source: Harmonizome dataset GeneRIF Biological Term Annotations
Set type: biological term
Association: gene-biological term associations from literature-supported statements describing functions of genes
Measurement: association by literature curation
potassium channel, inwardly rectifying subfamily J, member 16. Potassium channels are present in most mammalian cells, where they participate in a wide range of physiologic responses. The protein encoded by this gene is an integral membrane protein and inward-rectifier type potassium channel. The encoded protein, which tends to allow potassium to flow into rather than out of a cell, can form heterodimers with two other inward-rectifier type potassium channels. It may function in fluid and pH balance regulation. Alternatively spliced transcript variants have been found for this gene. [provided by RefSeq, Apr 2014] (NCBI Entrez Gene Database, 3773)

Genes (2):
- KCNJ16 (potassium inwardly rectifying channel subfamily J member 16)
- KCNJ10 (potassium inwardly rectifying channel subfamily J member 10)
